Organism: Homo sapiens
Source: Harmonizome
Gene-disease associations curated from genetic association studies

BLM, FANCC (bloom syndrome; fanconi's anemia; disease cluster belonging to disease group other (Genetic Association Database))
ABCG8 (cardiovascular diseases; coronary artery disease; hyperlipoproteinemia type ii; disease cluster belonging to disease group cardiovascular (Genetic Association Database))
MTHFR (congenital abnormalities; mental retardation; disease cluster belonging to disease group developmental (Genetic Association Database))
TNF (autoimmune diseases; duodenal ulcer; helicobacter infections; pancreatitis; stomach ulcer; disease cluster belonging to disease group immune (Genetic Association Database))
MFRP, VSX2 (eye abnormalities; glaucoma, angle-closure; disease cluster belonging to disease group vision (Genetic Association Database))
NOS2 (esophageal achalasia;; An esophageal disease that is characterized by an inability of the esophagus to move food toward the stomach resulting from the lower esophogeal sphincter not fully relaxing during swallowing. (Human Disease Ontology, DOID_9164))
APOE (cadasil; chromosome aberrations; chromosome abnormality; disease cluster belonging to disease group unknown (Genetic Association Database))
HTR2C (weight gain, antipsychotic drug-induced; disease cluster belonging to disease group metabolic (Genetic Association Database))
CYP11B2 (atrial fibrillation; heart failure; disease cluster belonging to disease group cardiovascular (Genetic Association Database))
HNF1A (cardiovascular diseases; diabetes mellitus type ii; diabetes mellitus, insulin-dependent; diabetes mellitus, type 1; diabetes mellitus, type 2; disease cluster belonging to disease group cardiovascular (Genetic Association Database))
IL1R1, TNF (bone mineral mass; disease cluster belonging to disease group metabolic (Genetic Association Database))
ADH1B, ADH1C, ALDH2 (carcinoma, squamous cell; mouth neoplasms; pharyngeal neoplasms; squamous cell carcinoma; disease cluster belonging to disease group cancer (Genetic Association Database))
F2, F5, MTHFR (pulmonary embolism; pulmonary embolisms; thrombophilia; venous thrombosis; wegener granulomatosis; disease cluster belonging to disease group cardiovascular (Genetic Association Database))
UGT2B17 (saha glucuronidation activity; disease cluster belonging to disease group metabolic (Genetic Association Database))
TTR (familial amyloid polyneuropathy in a hungarian family.; disease cluster belonging to disease group other (Genetic Association Database))
CD14, CXCL8 (apoplexy; chlamydophila infections; cytomegalovirus infections; enterovirus infections; herpesviridae infections; ischemia; stroke; disease cluster belonging to disease group cardiovascular (Genetic Association Database))
IL1B, IL1RN (gingival crevicular fluid and orthodontic tooth movement; disease cluster belonging to disease group other (Genetic Association Database))
ACE, CCL5, IL1B, IL6 (hypertension, pulmonary; pulmonary disease, chronic obstructive; disease cluster belonging to disease group cardiovascular (Genetic Association Database))
EGFR (colonic neoplasms; colorectal neoplasms; neoplasm metastasis; recurrence; disease cluster belonging to disease group cancer (Genetic Association Database))
IL6 (diabetes mellitus, type 1; periodontal diseases; disease cluster belonging to disease group unknown (Genetic Association Database))
XRCC3 (melanoma skin cancer; disease cluster belonging to disease group cancer (Genetic Association Database))
STAT4 (immune-mediated diseases; disease cluster belonging to disease group immune (Genetic Association Database))
HLA-DQB1, HLA-DRB1, TAP1 (recurrent respiratory papillomatosis)
ATP10D, CERS4, FADS3, SGPP1, SPTLC3 (sphingolipid concentrations; disease cluster belonging to disease group metabolic (Genetic Association Database))
PON1 (ill health, sheep dip related; disease cluster belonging to disease group other (Genetic Association Database))
IL10 (familial early onset psoriasis.; disease cluster belonging to disease group other (Genetic Association Database))
HLA-A, HLA-B, HLA-DQB1, HLA-DRB1, MICA (addison disease; addison's disease; autoimmune diseases; disease cluster belonging to disease group immune (Genetic Association Database))
ACE (heart failure; hypertrophy, left ventricular; left ventricular hypertrophy; myocardial infarction; disease cluster belonging to disease group cardiovascular (Genetic Association Database))
AGT, APOE, F7, GNB3, LPL, REN (brain ischemia; carotid stenosis; disease cluster belonging to disease group cardiovascular (Genetic Association Database))
PPARG (diabetes mellitus type ii; diabetes mellitus, type 2; hyperinsulinism; insulin resistance; disease cluster belonging to disease group metabolic (Genetic Association Database))

Collection: GAD Gene-Disease Associations
